Gene list: Blastic plasmacytoid dendritic cell neoplasm
Species: Homo sapiens
Database: Enrichr library DisGeNET
Set type: genes associated with a disease
Resource: https://www.disgenet.org

Genes (16):
ALK CDKN1B CDKN2A CDKN2B CIB1 CLEC4C CLTC FBLIM1 GOPC IDH2 IL3 IL3RA NCAM1 TCL1A TCL1B TET2
